# transposable element silencing by heterochromatin formation

Organism: Xenopus laevis
Source: Gene Ontology annotations
Aspect: biological process
Evidence codes: IEA electronic annotation

A transposable element silencing mechanism involving heterochromatin assembly. Heterochromatin is a chromatin conformation that is refractory to transcription.

Genes annotated directly (2):
- setdb1.S (SET domain bifurcated 1 S homeolog): acts upstream of or within, IEA
- setdb1.L (SET domain bifurcated 1 L homeolog): acts upstream of or within, IEA

Further genes annotated to more specific terms (2):
ddx4.L, tdrd5.L

Identifier: GO:0141005
Parent terms: is a transposable element silencing; is a constitutive heterochromatin formation
Child terms with annotated genes: transposable element silencing by piRNA-mediated heterochromatin formation (1); transposable element silencing by piRNA-mediated DNA methylation (2)
